# macromolecule catabolic process (GO:0009057)

Organism: Caenorhabditis elegans
Source: WormEnrichr library Coexpression Predicted GO Biological Process 2018
Set type: genes predicted for the term from their co-expression with genes already linked to it

Genes (86):
- acl-9 (Phospholipid/glycerol acyltransferase domain-containing protein)
- air-1 (Aurora kinase)
- arl-8 (ADP-ribosylation factor-like protein 8B)
- arv-1 (Protein ARV)
- asd-1 (RRM domain-containing protein)
- atg-18 (Autophagy-related protein 18)
- bath-41 (BTB and MATH domain-containing protein 41)
- bath-44 (BTB domain-containing protein)
- bir-1 (Chromosomal passenger complex protein bir-1)
- blos-1 (Biogenesis of lysosome-related organelles complex 1 subunit 1)
- blos-4 (Biogenesis of lysosome-related organelles complex 1 subunit 4)
- brc-1 (Breast cancer type 1 susceptibility protein homolog;RING-type E3 ubiquitin transferase BRCA1)
- bub-3 (Mitotic checkpoint protein bub-3)
- C33A11.2 (Aa_trans domain-containing protein)
- ccz-1 (Vacuolar fusion protein CCZ1 homolog)
- cdl-1 (Histone RNA hairpin-binding protein)
- ced-2 (Cell death abnormality protein 2;SH3 domain-containing protein)
- ced-4 (Cell death protein 4)
- ced-9 (Apoptosis regulator ced-9)
- cfim-1 (Cleavage and polyadenylation specificity factor subunit 5)
- chk-1 (Serine/threonine-protein kinase chk-1)
- cks-1 (Cyclin-dependent kinases regulatory subunit)
- cpsf-4 (Cleavage and polyadenylation specificity factor subunit 4)
- csn-5 (COP9 signalosome complex subunit 5)
- cyb-2.1 (G2/mitotic-specific cyclin-B)
- cyk-4 (Rac GTPase-activating protein 1)
- daf-18 (Phosphatidylinositol 3,4,5-trisphosphate 3-phosphatase and dual-specificity protein phosphatase daf-18)
- dhfr-1 (Putative dihydrofolate reductase)
- dscc-1 (Sister chromatid cohesion protein DCC1)
- elof-1 (Transcription elongation factor 1 homolog)
- evl-18 (Cell division control protein 45 homolog)
- fem-2 (Protein phosphatase fem-2)
- fsn-1 (F-box/SPRY domain-containing protein 1)
- gfl-1 (YEATS domain-containing protein)
- gtf-2H3 (General transcription factor IIH subunit 3)
- his-72 (Histone H3.3 type 2)
- hrpa-1 (Heterogeneous nuclear ribonucleoprotein A1)
- hsb-1 (Heat shock factor-binding protein 1)
- lgg-1 (Protein lgg-1)
- lin-54 (CRC domain-containing protein;Protein lin-54)
- mafr-1 (Repressor of RNA polymerase III transcription MAF1)
- mag-1 (Protein mago nashi homolog)
- mdt-10 (Mediator of RNA polymerase II transcription subunit 10)
- mei-1 (Meiotic spindle formation protein mei-1)
- mif-3 (MIF-like protein mif-3)
- mrg-1 (Mortality factor related protein 1)
- npp-18 (Nucleoporin SEH1)
- nyn-2 (Zc3h12a-like Ribonuclease NYN domain-containing protein)
- pfn-1 (Profilin-1)
- pie-1 (Pharynx and intestine in excess protein 1)
- pig-1 (Maternal embryonic leucine zipper kinase)
- plin-1 (Perilipin-1 homolog)
- pola-1 (DNA polymerase)
- pos-1 (RNA-binding protein pos-1)
- pph-6 (Serine/threonine-protein phosphatase 6 catalytic subunit)
- rad-51 (DNA repair protein RAD51 homolog)
- rae-1 (mRNA export factor rae-1)
- rbm-22 (Pre-mRNA-splicing factor RBM22)
- rpn-3 (26S proteasome non-ATPase regulatory subunit 3)
- rpn-7 (26S proteasome non-ATPase regulatory subunit 6)
- rpt-1 (26S proteasome regulatory subunit 7)
- rsp-4 (putative splicing factor, arginine/serine-rich 4)
- rsp-6 (putative splicing factor, arginine/serine-rich 6)
- sam-4 (BLOC-1-related complex subunit 5)
- samp-1 (Transmembrane protein 201 homolog)
- sand-1 (Vacuolar fusion protein MON1 homolog)
- sao-1 (GYF domain-containing protein;Suppressor of aph-1)
- saps-1 (Serine/threonine-protein phosphatase 6 regulatory subunit)
- slfl-5 (Tr-type G domain-containing protein)
- snr-1 (Small nuclear ribonucleoprotein Sm D3)
- snr-4 (putative small nuclear ribonucleoprotein Sm D2)
- spcs-2 (Signal peptidase complex subunit 2)
- ssup-72 (RNA polymerase II subunit A C-terminal domain phosphatase ssup-72)
- sur-6 (Serine/threonine-protein phosphatase 2A regulatory subunit sur-6)
- T13F2.2 (Putative RNA polymerase II transcriptional coactivator)
- tag-296 (Glycolipid transfer protein domain-containing protein)
- tbc-20 (Rab-GAP TBC domain-containing protein)
- tdpt-1 (5'-tyrosyl-DNA phosphodiesterase)
- unc-59 (Septin)
- vps-37 (VPS37 C-terminal domain-containing protein)
- wee-1.3 (Membrane-associated tyrosine- and threonine-specific cdc2-inhibitory kinase wee-1.3)
- xpo-1 (Exportin-1 C-terminal domain-containing protein;Importin N-terminal domain-containing protein)
- Y57G11C.33 (Ras modification protein ERF4)
- zipt-11 (Zinc transporter ZIP11)
- ztf-8 (C2H2-type domain-containing protein)
- zyg-11 (Early embryogenesis protein zyg-11)
